GO term: inner mitochondrial membrane organization
Species: Caenorhabditis elegans
Database: Gene Ontology annotations
Description: A process that is carried out at the cellular level which results in the assembly, arrangement of constituent parts, or disassembly of the mitochondrial inner membrane.
Identifier: GO:0007007
Synonyms: inner mitochondrial membrane organisation; mitochondrial inner membrane organization
Parent terms: is a mitochondrial membrane organization
Child terms with annotated genes: protein insertion into mitochondrial inner membrane from matrix (4); cristae formation (5); protein insertion into mitochondrial inner membrane (8)
Aspect: biological process
Evidence codes: IBA biological aspect of ancestor

Genes annotated directly (3):
- acl-3 (Tafazzin family protein): involved in, IBA
- chch-3 (MICOS complex subunit MIC19): involved in, IBA
- K11H12.8 (Growth hormone-inducible transmembrane protein;Ilv operon leader peptide;uncharacterized protein): involved in, IBA

Further genes annotated to more specific terms (17):
- bcs-1 (Mitochondrial chaperone BCS1)
- dnj-9 (J domain-containing protein)
- Y62E10A.20 (Tim44-like domain-containing protein)
- tomm-70 (Mitochondrial import receptor subunit tomm-70)
- R04F11.5 (Mitochondrial import inner membrane translocase subunit Tim29)
- tin-9.1 (Mitochondrial import inner membrane translocase subunit Tim9)
- Y94A7B.11 (Reactive oxygen species modulator 1)
- cox-18 (Cytochrome OXidase assembly protein)
- W04C9.2 (MICOS complex subunit MIC13)
- C47G2.3 (Mitochondrial import inner membrane translocase subunit tim-22)
- immt-2 (MICOS complex subunit MIC60-2)
- moma-1 (MICOS complex subunit MIC27)
- romo-1 (Reactive oxygen species modulator 1)
- oxa-1 (Membrane insertase YidC/Oxa/ALB C-terminal domain-containing protein)
- tin-10 (Mitochondrial import inner membrane translocase subunit Tim10)
- tin-13 (Mitochondrial import inner membrane translocase subunit tim-13)
- immt-1 (MICOS complex subunit MIC60-1)
